# progressive sensorineural hearing loss-hypertrophic cardiomyopathy syndrome

Organism: Homo sapiens
Source: GenCC gene-disease validity submissions

Genes (1):
- MYO6 (myosin VI): supportive (autosomal dominant, Orphanet) PMID:15060111

Identifier: MONDO:0016424
